Gene set: Defective ALG9 causes ALG9-CDG (CDG-1l)
Species: Homo sapiens
Database: Harmonizome dataset Reactome Pathways 2014
Set type: pathway

Genes (118):
GANAB, SEC13, DHDDS, GNE, GLB1, MOGS, ALG1, B4GALT6, DOLK, NEU3, FUT8, ST8SIA5, ALG6, LMAN1, ALG13, ST8SIA1, NANS, ST8SIA4, MGAT3, DPM2, GFPT1, ALG5, NPL, ST8SIA3, SEC24D,
CALR, UAP1, MAN2A2, ST3GAL1, ST3GAL4, ST6GALNAC4, RPN1, ST6GALNAC2, ALG2, PMM1, NEU2, ST3GAL5, MANEA, ALG10, ST6GALNAC3, GMPPB, DAD1, ALG14, MPDU1, ST3GAL6, B4GALT3, MGAT4B, PDIA3, MGAT4C, SLC17A5,
B4GALT1, ST8SIA2, MAN1A2, SEC24A, SAR1B, RPN2, GMPPA, MAN1B1, ALG10B, SEC31A, EDEM1, ST8SIA6, PREB, PGM3, MGAT2, ST6GAL1, MGAT5, ST6GALNAC1, B4GALT5, CMAS, PRKCSH, ST6GALNAC6, MVD, SEC24C, MPI,
TUSC3, PMM2, CTSA, EDEM3, GNPNAT1, ALG8, SEC24B, MAN1C1, ALG12, DPM3, MGAT1, DDOST, MGAT4A, UGGT2, EDEM2, SEC23A, CANX, DPM1, MLEC, ST6GALNAC5, DPAGT1, SRD5A3, ST3GAL3, NEU4, ST3GAL2,
SLC35A1, MAGT1, MCFD2, NANP, DOLPP1, RFT1, UGGT1, B4GALT4, ALG11, MAN1A1, GFPT2, B4GALT2, NEU1, ALG3, MAN2A1, ST6GAL2, ALG9, STT3A
